# oxidoreductase activity, acting on single donors with incorporation of molecular oxygen, incorporation of two atoms of oxygen

Organism: Candidozyma auris
Source: Gene Ontology annotations
Aspect: molecular function
Evidence codes: IEA electronic annotation

Catalysis of an oxidation-reduction (redox) reaction in which hydrogen or electrons are transferred from one donor, and two oxygen atoms is incorporated into a donor.

Genes annotated directly (1):
- B9J08_003702: enables, IEA

Further genes annotated to more specific terms (6):
CJI97_005598, CJI97_005185, B9J08_005302, CJI97_003777, B9J08_005516, CJI97_005386

Identifier: GO:0016702
Parent terms: is a oxidoreductase activity, acting on single donors with incorporation of molecular oxygen; is a dioxygenase activity
Child terms with annotated genes: 3-hydroxyanthranilate 3,4-dioxygenase activity (1); 4-hydroxyphenylpyruvate dioxygenase activity (2); acireductone dioxygenase [iron(II)-requiring] activity (2); cysteine dioxygenase activity (1)
